Transcription factor: ZNF446 (zinc finger protein 446)
Species: Homo sapiens
Database: ChEA3, Enrichr query co-occurrence library
Content: the 300 genes that most often appear with the factor in gene lists submitted for enrichment analysis

Co-occurring genes (297):
LRIG1 FANCA PNKP MUS81 XRCC3 BHLHE40 HOOK2 IRF2BP2 RNASEH2A NCOA3 BRCA1 EGR1 FASN PIDD1 ABCA3 H2AX DDIT4 RNASEH2C BORCS6 DDR2 FANCE JUNB HHAT ATM SLC12A7
CDKN1A SRCAP NUDT18 DDOST TRADD GDF15 FBF1 EPN1 MBD6 SLC33A2 PGD SETD1B FANCC HEY1 EME1 IER3 REXO2 HELLS MXD1 CIRBP SLX4 BARD1 XRCC2 ZNF324 MKNK2
BBC3 SNRPA FOS RAD9A SMIM29 RAD51D WDHD1 SWI5 GPSM1 SRSF11 HMCN1 HUS1 OPA3 CARM1 MDC1 SUFU CLIC3 ID3 MAP3K10 ULK1 PXDN PTPRA FSCN1 JUN BRCA2
ALKBH7 ESCO2 RNF168 ZNF524 ARTN CHD1L FGFR4 PPP1R15A SEC24C RAD51C ZNF579 MXD4 RBBP8 SFXN2 HP1BP3 GTPBP4 PLEC NEURL1 BCL3 MLF2 ITM2C ID1 RAB5B UBE2T MZF1
JAKMIP1 CITED2 NR3C1 PEX16 DYSF NPEPPS CDK12 MOGAT1 RHOD CENPB PRKCSH RBM47 FAAP100 CTDSP2 CDC42EP4 MAPK8IP3 FEM1C ZNF444 RAD54B MUL1 NINJ1 RNASEH2B CIC YPEL3 AURKB
GPR137 DALRD3 CROCC AP2A2 PKN1 KLC4 SCAF1 SCRIB KIFC2 BCL6 MTA2 RARA MRPS12 MND1 SLC2A4RG TRAF3 KAT8 CIAO3 TM7SF2 FAM89B RXRA PRNP PI4KB CLDN3 MEPCE
RNASE12 PDCD6 DYRK1B BTG2 POLR1G LRRC56 PI4KA CHD6 ITGB5 GATD3 IL15RA PDPK1 PLXNB2 AGPAT2 P4HTM RHOB XAB2 SPSB3 CCDC85B HELZ2 JUND KDM4B THBS3 ZNF467 RP9
PTP4A3 KDM6B CCDC88B MYH9 NCOR2 MELTF DUSP5 NPDC1 POLR1B DHX34 SPHK2 ORAI3 EWSR1 TONSL CLBA1 ZNF580 DNPEP CTDSP1 ZNF512B GC GMDS CACFD1 ZBTB7B COLEC11 SQSTM1
GSE1 ETF1 APLP1 KLHL24 EME2 WDR90 DUSP12 GADD45B SLC39A13 KCTD21 CD7 AP5Z1 HJURP TSHZ2 CACNA1A WNK1 SLC1A5 FAM174B SEPTIN8 MNT TFAP2C SCAND1 TNRC18 NOP53 ABHD8
NAB2 PDLIM7 RAB40C EPRS1 PTGDS NR5A1 H1-10 IRF2BP1 TRAIP RTP3 KLF10 GPR39 TTC39B STK4 SUOX NUDT14 MIB2 ECH1 ARMC5 IRF7 NR2F6 SF3A2 TLE2 PLEKHH3 KLF6
MYC ZSWIM8 CRTC2 ZBTB17 CHEK2 DPYSL2 DDIT3 FZR1 NECAB3 SIX5 SLC7A5 CEBPD ATG2A PLPP6 ZNF362 ZNF358 ZNF503 SLC43A2 PCDH18 EFNA1 TLL1 ANKRD11 ZC3H3 HCRT CDK9
PEX11B CCNG2 DHX8 PNPLA2 DOCK6 STK11 RAD50 ARSA ABCB1 NRTN CRLS1 PTOV1 PNPLA6 IER2 RNF8 NXF1 FIZ1 KMT2B ZFHX3 FOXO3 NR1D1 AHNAK
